# DNA-dependent protein kinase-DNA ligase 4 complex

Organism: Drosophila melanogaster
Source: Gene Ontology annotations
Aspect: cellular component
Evidence codes: IBA biological aspect of ancestor

A large protein complex which is involved in the repair of DNA double-strand breaks and, in mammals, V(D)J recombination events. It consists of the DNA-dependent protein kinase catalytic subunit (DNA-PKcs), the DNA end-binding heterodimer Ku, the nuclear phosphoprotein XRCC4 or a homolog thereof, and DNA ligase IV.

Genes annotated directly (2):
- DNAlig4 (DNA ligase 4): part of, IBA
- CG3448 (uncharacterized protein): part of, IBA

Identifier: GO:0005958
Parent terms: is a nonhomologous end joining complex; is a nuclear protein-containing complex
